GO term: cell body
Species: Gallus gallus
Database: Gene Ontology annotations
Description: The portion of a cell bearing surface projections such as axons, dendrites, cilia, or flagella that includes the nucleus, but excludes all cell projections.
Identifier: GO:0044297
Synonyms: cell soma
Parent terms: is a cellular anatomical structure
Child terms with annotated genes: neuronal cell body (195); cell body membrane (10)
Aspect: cellular component
Evidence codes: IDA direct assay; IEA electronic annotation

Genes annotated directly (6):
- ACTA2 (actin, alpha 2, smooth muscle, aorta): located in, IDA (part of mesenchymal stem cell) PMID:10633868
- ADCYAP1 (adenylate cyclase activating polypeptide 1): located in, IDA (part of foregut; part of mesenchyme; part of dorsal horn of spinal cord; part of lateral funiculus of spinal cord; part of vagus nerve) PMID:11090925
- CDH2 (cadherin 2): located in, IDA (part of neuroplacodal cell) PMID:19934013
- HCRT (hypocretin neuropeptide precursor): located in, IDA (part of lateral hypothalamic area; part of periventricular nucleus of hypothalamus) PMID:12359340
- OPN1LW (opsin 1 (cone pigments), long-wave-sensitive (color blindness, protan)): located in, IDA (part of retinal cell) PMID:2201661
- SEMA3A (semaphorin 3A): located in, IDA (part of motor neuron; part of spinal nerve) PMID:18039974

Genes annotated directly: located in, IEA (28):
ACOT7, BRAF, CCT2, CCT7, CCT8, CD200, CD3E, EVX1, FYN, GABRA5, GFAP, GNAZ, IL6ST, MAP2, MAPK8IP1, NF2, PARK7, PINK1, PLXND1, RPS6, SLC1A2, SLC2A13, STAU1, STEEP1, TRPV2,
USP33, WDR47, ZPBP2

Genes annotated directly: is active in, IEA (5):
BLOC1S6, WNK4, PIP4K2A, STK39, BMPR2

Further genes annotated to more specific terms (189):
A0A8V0YC00, A0A8V0ZHM1, A0A8V0ZKV7, AGFG1, ALCAM, APOB, APP, ASCL1, ASTN2, ATOH7, ATP13A2, ATP7A, ATXN10, BRINP1, BRINP2, BRINP3, C9orf72, CACNA1C, CACNA1E, CADM2, CARTPT, CD200L, CDC42, CDK5R1, CHRNA7,
CHRNB2, CIB1, CNNM1, CNTF, CNTN2, COBL, CPLX1, CPLX2, CYP17A1, DAB2IP, DBNL, DENND1A, DFNB59, DHX36, DIP2B, DNER, DSCAM, ELAVL4, ELOVL5, ENO2, EPHB2, ERMN, FBXO31, FLRT1, FMR1,
FRMD7, FZD3, G3BP1, GABRD, GAL, GIGYF2, GLRA1, GNA12, GNRH1, GPM6A, GRIN3A, GRIN3B, HDAC1, HMCN1, HSP90AA1, HSP90AB1, HSPA2, HSPD1, INPP5F, KCNA1, KCNB1, KCNB2, KCNC1, KCNC2, KCNC4,
KCND2, KCNK7, KCNN1, KCNN2, KCNN3, KCNQ1, KLHL1, KLHL14, KLHL24, KNDC1, LOC100859819, LOC107050335, LOC121110414, LOC770026, LRRK2, MAP1A, MAP1B, MAP1S, MBP, MDGA1, MUL1, MYH10, MYO10, MYO1D, MYO6,
NAPEPLD, NAV2, NCDN, NEURL1, NGFR, NRSN2, OLFM1, OPN5, P2RX7, P2RY12, PALLD, PDE1A, PDE1B, PDYN, PENK, PI4K2A, PICALM, PMM1, PMM2, PNOC, PPP1R1B, PRKAA2, PRKCZ, PSEN1, PTK7,
PTPRD, PTPRS, PURA, RAB17, RACK1, RGS8, RIN3, ROBO1, RTN1, RTN4R, RTN4RL1, RTN4RL2, S100B, SARM1, SCN1B, SERPINI1, SEZ6, SEZ6L, SHTN1, SIRT2, SKOR1, SLC12A2, SLC12A5, SLC1A1, SLC1A3,
SLC22A3, SLC24A1, SLC2A14, SLC4A10, SLC4A8, SLC5A7, SLC6A1, SLC6A2, SMN, SNCB, SNCG, SORBS2, SPTBN2, SRD5A2, SRR, STAU2, STMN2, STRN, SYAP1, SYT4, TANC1, TBX21, TGFB2, TH, THL,
TMPRSS11D, TMPRSS3, TNN, TOP1, TPX2, TTBK1, TUBB3, UBXN2A, UPF3B, VPS13A, VPS35, ZC4H2, ZNF804A, ZPR1
